Phenotype: delayed onset of mitotic G2 DNA damage checkpoint
Species: Schizosaccharomyces pombe
Database: PomBase single-locus phenotype annotations
Description: A cellular process phenotype observed in the vegetative growth phase of the life cycle in which the mitotic G2 DNA damage checkpoint begins later than normal under conditions that normally trigger the checkpoint signaling and response. Normally, the mitotic G2 DNA damage checkpoint negatively regulates progression through the G2/M transition of the cell cycle in response to DNA damage.
Identifier: FYPO:0004781
Synonyms: delayed mitotic G2 DNA damage checkpoint; delayed onset of G2 DNA damage checkpoint during mitotic cell cycle; delayed onset of mitotic G2 DNA damage checkpoint during vegetative growth
Parent terms: is a abnormal mitotic G2 DNA damage checkpoint

Genes whose perturbation gives this phenotype (1):
- xlf1 (XRCC4-like factor xlf1): xlf1-AA (amino_acid_mutation, Overexpression, Western blot assay) PMID:25533340
